negative regulation of lymphocyte migration
Macaca mulatta, Gene Ontology annotations

Any process that stops, prevents or reduces the frequency, rate or extent of lymphocyte migration.

Identifier: GO:2000402
Parent terms: is a negative regulation of mononuclear cell migration; is a regulation of lymphocyte migration
Regulates: negatively regulates lymphocyte migration
Child terms with annotated genes: negative regulation of lymphocyte chemotaxis (2); negative regulation of T cell migration (4)
Aspect: biological process
Evidence codes: IBA biological aspect of ancestor; IEA electronic annotation

Genes annotated directly (1):
- GCSAM (germinal center associated signaling and motility): involved in, IBA; IEA

Genes annotated directly: involved in, IEA (4):
ADTRP MIA3 WASL AKT1

Further genes annotated to more specific terms (6):
- IL27RA (interleukin 27 receptor subunit alpha)
- LRCH1 (leucine rich repeats and calponin homology domain containing 1)
- KLRK1 (killer cell lectin like receptor K1)
- PADI2 (peptidyl arginine deiminase 2)
- CD69 (CD69 molecule)
- APOD (apolipoprotein D)
